PMC9288051-13046 2022 2428 MOESM6 ESM.xlsx-Super Enhancers In B-ALL3-OVERLAP GENES PAX5
Homo sapiens, Enrichr library Rummagene transcription factors

Study: PMC9288051
Set type: gene sets mined from supplementary tables of open-access papers
Resource: https://rummagene.com/

Genes (122):
ABCA4 ABLIM2 ACKR2 ANKRD11 ANKRD44 ANP32A ANP32CP ARHGAP24 ARID5B BANP CALCOCO2 CCNJL CD74 CDK6 CELF2 CEP295 CIAO3 CIB4 CLCN7 CMTM7 CMTM8 CPNE2 CRAMP1 CTNNBIP1 DNTT
ERG ERGIC1 FAM117A FHIT FMNL1 FOXK2 FOXO1 FYB1 GAB1 GNA12 GNG7 GPR132 GRK2 HDAC7 HNRNPUL1 INO80 INPP5A INPP5D IQSEC1 IRAG1 KDM6B LDLRAD4 LRRC8C MACROD2 MAML2
MEF2C MEF2D MGMT MIDEAS MME MSI2 MTIF3 NEURL1B NR1D1 NT5C2 NUMA1 P2RX1 PCLO PDE4B PDE9A PHB1 PIK3IP1 PLA2G15 PLXND1 POLE POLR1A PPP2R5C PRDM2 PRKCH PSMA6
PXDN QSOX2 RAD51B RAPGEF1 RCSD1 RNFT2 RPS6KA2 SCN3A SEMA6A SERINC5 SFMBT2 SLC37A1 SMAP2 SMARCA4 SNX29 SNX29P2 SORL1 SPTBN1 SSH2 STAG3 TBC1D10A TCL1A TERF2 THSD7A TNFRSF21
TNS3 TPM4 TRABD TRANK1 TSPAN14 TTC7A UBASH3B UBXN11 UHRF1 WASF2 WBP1L WIPF1 ZC3H4 ZCCHC7 ZFP36L2 ZHX2 ZMIZ1 ZNF107 ZNF208 ZNF729 ZNF91 ZNF99
